Organism: Caenorhabditis elegans
Source: WormBase phenotype annotations

Genes whose perturbation gives this phenotype (22):
- aph-1 (Gamma-secretase subunit aph-1): (RNAi) WBPaper00056424
- aps-1 (AP complex subunit sigma): (RNAi) WBPaper00056424
- arx-1 (Actin-related protein 3): (RNAi) WBPaper00056424
- arx-3 (Actin-related protein 2/3 complex subunit): (RNAi) WBPaper00056424
- die-1 (C2H2-type domain-containing protein): (RNAi) WBPaper00056424
- elt-1 (GATA-type domain-containing protein;Transcription factor elt-1): (RNAi) WBPaper00056424
- gapr-1 (Rho-GAP domain-containing protein): (RNAi) WBPaper00056424
- gex-2 (Cytoplasmic FMR1-interacting protein homolog): (RNAi) WBPaper00056424
- lag-1 (Suppressor of hairless protein homolog): (RNAi) WBPaper00056424
- let-19 (Mediator of RNA polymerase II transcription subunit 13): (RNAi) WBPaper00056424
- lit-1 (Serine/threonine kinase NLK): (RNAi) WBPaper00056424
- mbk-2 (Dual specificity tyrosine-phosphorylation-regulated kinase mbk-2): (RNAi) WBPaper00056424
- mes-1 (Protein mes-1): (RNAi) WBPaper00056424
- mex-3 (Growth-regulating factor;K Homology domain-containing protein): (RNAi) WBPaper00056424
- mex-5 (Zinc finger protein mex-5): (RNAi) WBPaper00056424
- mom-2 (Protein mom-2): (RNAi) WBPaper00056424
- pal-1 (Homeobox protein pal-1): (RNAi) WBPaper00056424
- pha-4 (Defective pharyngeal development protein 4): (RNAi) WBPaper00056424
- plrg-1 (Pleiotropic regulator 1): (RNAi) WBPaper00056424
- pop-1 (Protein pop-1): (RNAi) WBPaper00002998; (RNAi) WBPaper00056424
- vab-1 (Ephrin receptor 1): (RNAi) WBPaper00056424
- wrm-1 (Armadillo repeat-containing protein wrm-1): (RNAi) WBPaper00056424

Phenotype: embryonic cell fate specification variant
Any variation in the processes that govern acquisition of particular cell fates in the embryo, from the time of zygote formation until hatching compared to control.
Identifier: WBPhenotype:0008001
Parent terms: is a cell fate specification variant; is a embryonic development variant
